Organism: Homo sapiens
Source: miEAA, NPInter precursor

microRNAs (1):
hsa-mir-6807

microRNA set: RP11-27I1.4
